GO term: lipopolysaccharide catabolic process
Species: Rattus norvegicus
Database: Gene Ontology annotations
Description: The chemical reactions and pathways resulting in the breakdown of lipopolysaccharides, any of a group of related, structurally complex components of the outer membrane of Gram-negative bacteria.
Identifier: GO:0009104
Synonyms: lipopolysaccharide breakdown; lipopolysaccharide catabolism; lipopolysaccharide degradation; LPS catabolic process
Parent terms: is a lipopolysaccharide metabolic process; is a macromolecule catabolic process; is a lipid catabolic process; is a carbohydrate derivative catabolic process
Aspect: biological process
Evidence codes: IBA biological aspect of ancestor; ISO sequence orthology

Genes annotated directly (1):
- Aoah (acyloxyacyl hydrolase): involved in, IBA; ISO
